Organism: Homo sapiens
Source: Probes & Drugs

Targets (5):
- DNAB: biochemical pActivity 4.92
- LMNA (lamin A/C): biochemical pActivity 5.25
- MAPT (microtubule associated protein tau): biochemical pActivity 4.75
- RAD51 (RAD51 recombinase): biochemical pActivity 5.85
- TGR: biochemical pActivity 5.05

Compound: PD232734
